# GOBP_REGULATION_BY_VIRUS_OF_VIRAL_PROTEIN_LEVELS_IN_HOST_CELL

Organism: Mus musculus
Source: MSigDB 2026.2.Mm, GO biological process

regulation by virus of viral protein levels in host cell

Members (8):
- Dynlt1b (dynein light chain Tctex-type 1B)
- Vapb (vesicle-associated membrane protein, associated protein B and C)
- Ddb1 (damage specific DNA binding protein 1)
- Hacd3 (3-hydroxyacyl-CoA dehydratase 3)
- Stau1 (staufen double-stranded RNA binding protein 1)
- Stat1 (signal transducer and activator of transcription 1)
- Tbc1d20 (TBC1 domain family, member 20)
- Ift80 (intraflagellar transport 80)

Exact source: GO:0046719
